Organism: Homo sapiens
Source: Harmonizome dataset InterPro Predicted Protein Domain Annotations
Set type: protein domain
Association: protein-protein domain associations by sequence similarity to domain signatures
Measurement: association by computational motif search

Genes (20):
CP EFNA1 EFNA2 EFNA3 EFNA4 EFNA5 EFNB1 EFNB2 EFNB3 F5 F8 HEPH HEPHL1 MT-CO2 PADI1 PADI2 PADI3 PADI4 PADI6 PKHD1L1

Gene set: Cupredoxin
Link: https://www.ebi.ac.uk/interpro/entry/IPR008972
